Organism: Gallus gallus
Source: Gene Ontology annotations
Aspect: biological process
Evidence codes: IBA biological aspect of ancestor; IEA electronic annotation

Genes annotated directly (4):
- IGF1 (insulin like growth factor 1): involved in, IEA
- PDGFB (platelet derived growth factor subunit B): involved in, IEA
- PDGFRB (platelet derived growth factor receptor beta): involved in, IBA; IEA
- S100A11 (S100 calcium binding protein A11): involved in, IEA

Further genes annotated to more specific terms (6):
ADAMTS1 DOCK4 DOCK5 DOCK7 IGFBP5 NR4A3

GO term: positive regulation of smooth muscle cell migration
Any process that activates, maintains or increases the frequency, rate or extent of smooth muscle cell migration.
Identifier: GO:0014911
Parent terms: is a regulation of smooth muscle cell migration; is a positive regulation of cell migration
Regulates: positively regulates smooth muscle cell migration
Child terms with annotated genes: positive regulation of vascular associated smooth muscle cell migration (6)
